Transcription factor: nhr-77 (Nuclear hormone receptor family member nhr-77)
Species: Caenorhabditis elegans
Database: TFLink, small- and large-scale evidence

Targets (2525):
eif-3.D, fntb-1, srh-269, perm-3, tufm-2, rad-23, klp-7, snpc-4, sti-1, acl-8, eif-2gamma, maea-1, ubc-6, sqt-1, arv-1, umps-1, dhs-2, rps-28, C51G7.1, dnj-8, lpd-2, lys-4, dna-2, dyf-2, hel-1,
cyn-8, rsp-1, rps-26, lin-14, fat-4, unc-76, eif-1, atg-16.1, tin-9.2, arrd-7, sly-1, ttr-49, pqn-51, thoc-3, mekk-3, clec-50, adh-1, aex-1, mrpl-17, mlk-1, ucr-1, mrpl-23, cec-5, npp-3, dcap-2,
rps-5, snr-2, unc-85, imb-1, fbxa-76, rpi-2, swt-4, plc-2, snr-1, ska-3, fbxa-74, clec-170, xnd-1, polq-1, rpl-4, dhs-23, reps-1, mbf-1, nhr-228, sdha-1, rnh-2, mep-1, akt-2, hrpr-1, acox-1.4,
adt-2, ivns-1, cutl-15, pole-4, acs-17, dhs-26, eif-3.E, pnk-1, msra-1, ajm-1, vha-15, coq-3, wee-1.3, clec-87, asp-1, ire-1, got-1.2, fbxa-31, mif-3, rbm-7, nipa-1, smu-1, dnj-13, rpl-8, lin-54,
fbxa-27, dpy-18, clec-72, rund-1, spe-6, gtbp-1, ran-4, hyl-2, eat-16, hrpu-1, snrp-40.1, sma-2, bir-1, mans-3, wip-1, math-15, inf-1, cpz-2, etr-1, rheb-1, gbf-1, rpl-10a, sld-2, set-21, col-8,
mel-46, tbc-14, tag-281, trpl-2, farl-11, snx-3, fbxa-26, math-34, ulp-2, rps-24, osta-3, clec-64, npp-6, rpt-3, clec-76, lcmt-1, col-38, nstp-5, mdt-8, ceclc-5, haf-9, cdc-6, ntl-4, phb-2, bckd-1A,
nud-1, rmd-2, nhr-256, mlcd-1, fbxa-127, prx-19, endu-1, gpa-17, lec-11, eif-6, ndk-1, mafr-1, ztf-17, glrx-10, bath-46, hsr-9, crml-1, car-1, git-1, col-2, ran-1, npp-13, rps-20, paqr-2, moe-3,
skn-1, fkh-9, krr-1, pmt-1, taf-4, vps-4, lin-38, har-1, kqt-2, nrf-6, hpo-26, mtch-1, tax-6, syx-5, hal-3, cyp-13A8, pbs-1, lin-59, gyf-1, pcbd-1, dmd-6, uso-1, denn-4, zyg-11, ntl-2.1,
ubxn-3, asah-1, eef-1B.2, set-16, unc-103, ubc-9, rbx-1, mlt-8, ints-5, eif-3.J, clec-205, pole-1, lrr-1, mig-1, lin-5, rpl-7, drp-1, tag-267, pqn-39, ubq-1, nurf-1, anmt-3, fbxc-28, comt-5, sel-9,
math-24, nhr-134, prk-1, pri-2, rpl-29, idhb-1, let-92, cdt-2, sid-2, nop-1, clec-78, immt-2, cap-2, rpb-4, drap-1, pafo-1, nhr-238, pam-1, gldc-1, egg-5, act-2, nst-1, cacn-1, xbx-6, clec-150,
txdc-9, rps-2, eea-1, byn-1, tps-1, mdh-2, eef-1A.1, syf-2, ctg-2, pyp-1, dnsn-1, hprt-1, cld-9, pqn-70, spl-1, gsa-1, rab-5, rod-1, glit-1, hcf-1, npp-19, skr-1, hrpu-2, unc-70, hpo-8,
acy-1, atg-18, cku-80, lev-9, pcp-3, fbxa-190, his-11, dlk-1, peb-1, pck-2, arx-2, cox-6A, srd-44, clec-9, nduf-2.2, acox-1.1, lact-9, pfd-3, sdpn-1, swsn-3, gfi-3, nex-1, cct-8, cdf-2, tmed-10,
clec-48, eif-2Bgamma, trm-1, cyp-13A2, acs-1, his-1, czw-1, mpk-2, btf-1, smg-1, hmg-1.2, his-72, nhr-177, gei-4, mig-5, nol-58, fib-1, ifbp-1, dif-1, lin-36, rps-9, spe-12, ubh-4, tag-123, arf-1,
rsp-2, athp-1, apb-1, bbs-9, zak-1, gss-1, orc-5, arp-11, cyp-13B1, sfxn-5, pdhk-2, abhd-5.2, lpd-3, dad-1, srw-145, srh-49, trm-2A, klf-1, pbs-3, rps-15, ubq-2, ilkp-1, wapl-1, acs-4, smc-5,
cdkr-3, rpn-6.1, oga-1, nas-39, znf-598, lem-3, sre-1, tost-1, inx-15, jhdm-1, eaf-1, slc-25A32, nob-1, clec-169, btb-9, nspc-17, xpo-1, srh-308, cyp-34A10, pqn-37, cyp-35C1, mans-1, pbs-2, rbm-26, mut-7,
set-2, srj-29, aka-1, sec-3, pph-4.2, txbp-3, mrps-18B, pals-19, sqst-1, cap-1, bath-38, best-1, spp-4, nhr-48, math-37, phip-1, exos-8, drd-1, col-71, inx-7, pes-9, ints-13, fubl-2, mes-2, mab-3,
rbc-2, ugt-47, nsf-1, fbxa-32, riok-1, lips-5, alkb-7, sel-5, tcer-1, ppm-1.G, mdf-1, rsu-1, mdh-1, nhr-142, sre-24, atp-5, ugt-26, arf-6, FKBP-2, ets-6, lrk-1, uri-1, rpn-13, nuc-1, copd-1,
bcl-7, srb-8, hmgr-1, bgal-2, pqn-20, ckb-4, mrpl-37, tag-321, exos-4.1, nex-2, rpn-7, dgat-2, cyp-33C4, eor-1, ztf-9, fipr-17, lep-2, din-1, hsp-3, fbxb-72, fars-3, hsp-6, hpr-17, sec-61.B, psa-3,
nhr-79, oac-6, sop-3, smgl-1, gex-3, gst-38, pqn-59, spd-5, eif-2Bepsilon, ugt-7, klp-16, trx-3, cdt-1, mdt-1.2, rnf-121, ttr-16, sars-1, metl-2, asb-2, asp-3, cpz-1, fbxa-21, hut-1, kvs-3, acdh-9,
ttr-44, icd-1, col-147, nhx-2, nra-2, kel-1, bar-1, ins-39, hpo-18, rpt-6, aqp-11, abcf-2, pccb-1, rgs-7, twk-33, cgh-1, grld-1, ift-81, pvf-1, cav-2, madf-11, hyls-1, sptf-3, mix-1, mak-1,
snr-4, aak-2, pcmd-1, col-72, pmt-2, col-10, ntl-3, arrd-19, allo-1, memb-1, tasp-1, lit-1, npp-18, cpi-2, gst-1, pals-2, rga-1, rpb-7, phf-10, sqv-6, lgg-1, clec-67, ile-2, lsm-7, mdf-2,
copz-1, fbxb-85, nhr-58, ant-1.1, gmps-1, ubxn-6, aak-1, nxt-1, coa-3, fbxa-158, rpl-41.2, efr-3, pqn-27, pac-1, manf-1, fip-5, lmd-3, lin-9, twk-26, ghi-1, ech-5, cmt-1, daf-22, gstk-2, rfc-4,
aat-2, ufbp-1, rgs-5, let-711, ubc-19, rpt-2, ztf-3, ints-2, vha-8, trpl-5, eri-5, knl-1, dbt-1, arrd-18, fkb-2, lis-1, alg-5, atg-9, rga-8, snr-6, nhr-8, gad-1, nhr-131, srh-17, vdac-1,
fust-1, ags-3, nhr-99, cox-6B, gut-2, ifg-1, spe-46, nhr-34, pabp-2, aqp-1, cest-9.1, abhd-3.1, tag-340, ears-2, taf-8, ifb-2, bre-1, phb-1, fbxa-73, ttll-5, nhr-12, npp-9, stg-1, atf-7, tald-1,
him-10, C51G7.4, nhr-202, mif-4, abhd-5.1, exoc-7, mys-4, par-2, vha-13, slc-36.3, ttb-1, srv-7, exos-9, rack-1, inft-2, swt-6, ocr-3, gcy-35, lbp-7, dpm-3, cec-1, prmt-1, evl-14, asg-2, sar-1,
dhrs-4, lact-5, mpst-3, elo-1, swsn-6, nape-1, ppfr-1, fbxb-58, mask-1, pho-9, utp-20, sma-3, pqn-87, acs-13, trpp-9, dnj-20, irg-4, szy-20, lbp-4, nhr-112, atad-3, ceh-38, fbxa-35, ekl-1, ugt-9,
vha-19, lpin-1, dlst-1, lron-8, sax-2, frl-1, mrck-1, clc-1, eif-2Bbeta, wwp-1, mff-2, praf-3, fip-4, pmp-4, spcs-2, lin-40, pqn-92, srpa-68, bgal-1, cct-3, apa-2, vps-24, teg-1, daao-1, chd-7,
frg-1, misc-1, csb-1, nhr-97, trap-1, ima-3, nhr-201, nono-1, sgca-1, nhr-71, spe-21, rfp-1, eef-1G, aex-5, rpl-35, hrg-6, mrpl-32, rpb-8, nep-17, srt-39, rps-4, sys-1, stl-1, sir-2.2, twk-10,
iff-2, nra-4, ctns-1, daf-16, tag-342, emb-27, rga-4, tom-1, klp-18, chmp-7, mtl-1, ubr-5, aars-1, fcd-2, trpp-10, wdr-5.3, rde-4, rpl-3, cpf-2, lpd-9, fan-1, pin-2, atg-3, swp-1, rae-1,
asp-2, rad-54.B, smo-1, puf-12, elo-9, hda-1, exos-2, dsh-2, wts-1, ubc-3, imb-2, tmem-107, abtm-1, cdc-48.1, npp-11, ckc-1, mpc-1, gst-20, hsp-110, tbg-1, nhr-168, cpf-1, piga-1, nap-1, daf-10,
urm-1, ndc-80, ech-8, clu-1, clec-186, enu-3.1, otub-2, rsa-2, aipl-1, rpl-18, npp-10, nhr-88, rplp-0, arrd-22, fbxa-12, ceh-79, pch-2, dpy-27, srz-62, hpo-15, pus-1, efl-1, nhr-64, cra-1, gfm-1,
bath-42, tag-280, scyl-1, rsks-1, mif-1, gtsf-1, cky-1, ntl-11, inx-16, aip-1, cyp-35A1, cest-34, fbxa-105, hphd-1, eftu-2, fbxa-2, pisy-1, flr-4, egl-27, ppk-1, cup-2, acl-1, rsr-1, pqn-21, tyms-1,
gst-36, rnp-2, top-2, aex-3, mtx-1, sftd-3, wdr-12, pqn-54, nspd-7, rpl-21, par-5, srh-89, pas-3, pms-2, let-70, unc-16, dnj-9, grp-1, pab-2, irg-2, orai-1, hmgs-1, pptr-1, col-144, nuo-2,
atfs-1, ahcy-1, chc-1, serp-1.1, col-145, spr-2, egl-13, tiar-1, glp-4, acbp-1, wdr-23, dpy-23, gem-4, prmt-5, spdl-1, rha-2, nhr-60, him-14, nhr-105, ret-1, cpt-4, mrpl-12, phf-34, pgp-1, mdl-1,
ooc-3, mop-25.1, snx-1, gly-12, uba-1, atp-3, fic-1, algn-14, ugt-50, polh-1, ufd-2, fars-1, nhr-59, plp-2, nhr-203, rps-6, sip-1, gst-28, mog-4, cest-35.2, unc-59, gpd-2, alh-9, aex-4, ran-5,
sart-3, odd-1, hpk-1, cyp-33C5, erfa-1, jmjc-1, mcd-1, taf-12, pkc-1, mrpl-35, mec-4, rib-2, clec-84, rps-7, kbp-1, irld-1, rbm-3.2, mcm-3, cct-1, mcm-10, madf-10, znf-207, nhr-47, rbg-2, ccz-1,
pud-3, fbxa-138, rde-10, atf-4, ivd-1, sams-1, rpb-11, him-17, ugt-39, grk-1, col-160, lbp-3, dhs-18, nola-3, rps-12, tac-1, dli-1, rme-8, cct-7, ugt-66, toe-1, pde-2, rpt-5, sco-1, crt-1,
che-6, nhr-65, frm-10, kgb-1, fzy-1, ltd-1, slcf-1, snf-5, fbxa-72, puf-9, suf-1, ints-1, cyp-35A5, air-2, vha-1, ccf-1, ncs-2, crh-1, epg-4, rpl-18A, prp-19, wrt-10, edc-4, ugt-20, npr-30,
rad-54.L, rpn-9, rpt-4, epn-1, unc-11, dkf-2, taf-11.3, immt-1, ech-2, mce-1, mrps-21, acl-7, hrg-1, dgk-2, clsp-1, rpl-22, ttm-1, pqn-71, pck-1, cest-3, nhr-153, prx-10, otpl-3, pkc-3, atg9,
fbxa-134, lin-49, copa-1, mel-32, cnk-1, srz-97, acbp-6, dbn-1, ero-1, vrp-1, gcst-1, suco-1, cox-6C, kin-14, vps-32.1, islo-1, fpn-1.1, scpl-3, fum-1, cnt-1, sod-2, cest-4, sec-24.1, camt-1, hsp-90,
tofu-1, hach-1, snr-3, frm-4, unk-1, rps-27A, mtcu-2, mrp-3, pfas-1, dhs-21, twk-13, tdo-2, rpn-12, haf-3, gmeb-1, pgp-12, madf-2, ppm-1.H, iscu-1, got-2.2, nhr-85, aagr-2, lst-6, eif-2beta, epg-8,
hsp-60, hop-1, tra-1, pqn-80, clec-43, trap-3, fbxa-4, nhr-28, cgr-1, rpoa-1, blos-8, dsc-4, nhr-178, cye-1, ttc-7, ril-1, eif-3.B, myrf-1, srd-74, epg-7, tag-30, prx-13, spat-1, rop-1, abcf-3,
srr-6, pde-4, bir-2, rsa-1, acl-2, snb-1, gsp-2, sma-1, alh-8, elo-6, cosa-1, icp-1, mec-10, mpz-3, ubxn-2, daf-19, rpl-10L, taf-3, moag-4, eif-2D, srg-45, gck-1, pbs-7, ostf-4, arp-1,
fce-2, nfyb-1, plrg-1, dmd-7, wrb-1, idhg-1, cyp-25A2, atf-6, rga-2, mars-1, zip-3, hars-1, pix-1, oac-20, gst-13, sfxn-1.5, nhr-31, npp-14, akir-1, ima-1, mlt-7, fbxc-19, prpf-4, sds-22, orc-3,
eif-2Bdelta, irg-1, ifd-1, nas-4, pes-5, ent-6, fbxa-29, zyg-1, klo-1, rfl-1, swsn-1, ave-1, rsp-5, sma-9, lys-2, sri-33, gcn-1, tpa-1, otub-1, saeg-1, lgc-25, cic-1, dot-1.1, mai-1, dnj-10,
daf-3, wrt-3, mma-1, sup-37, immp-1, mvb-12, ric-7, acin-1, fipp-1, hmbx-1, cyk-3, uaf-2, tcab-1, nhr-108, cpi-1, kbp-5, nhr-135, unc-112, hil-7, aco-2, mel-26, sma-10, hinf-1, strm-1, lst-5,
clec-265, cyp-35A2, nsun-1, isp-1, sqd-1, cisd-1, smf-3, rps-3, lpr-3, symk-1, uev-1, plc-4, cest-25, clec-83, pph-4.1, npp-8, num-1, asp-9, tag-124, abhd-12, ndx-6, fbxa-69, col-185, idhg-2, nhr-61,
sdz-35, lido-13, pkc-2, psf-3, ztf-13, trhr-1, swd-2.2, supr-1, cyp-34A8, tbc-11, mut-15, nhr-205, ran-3, nuaf-1, atg-2, ugt-4, egl-30, rpl-31, miz-1, rps-8, snx-6, nyn-2, prcc-1, rpl-23, tyr-3,
mppb-1, lron-7, npp-5, asp-5, cyn-1, tag-115, dnj-19, pgp-6, tiar-2, sup-1, pals-22, dhhc-10, ugt-22, sws-1, nas-29, tomm-20, asm-3, pas-4, paf-2, acox-1.6, fat-3, sgt-1, sbp-1, spas-1, his-24,
ncx-6, scc-2, trx-4, hpo-19, sars-2, unc-115, nac-3, atp-2, exc-15, smc-4, calf-1, dnj-12, rnf-1, cash-1, rps-17, nath-10, bcat-1, smg-2, coa-7, mrpl-2, pqbp-1.1, eif-1.A, hgrs-1, vha-14, mics-1,
larp-5, kup-1, rpl-28, col-63, lec-2, sta, stc-1, ska-1, tim-1, usp-3, nas-10, lipl-3, pals-32, trxr-1, ptb-1, gei-6, gob-1, brp-1, hmg-6, bris-1, rplp-2.2, bath-25, txt-10, nhr-19, mboa-2,
eif-3.I, pgp-9, somi-1, nep-26, ccch-1, mrps-25, srw-54, rps-14, nefr-1, fbxc-29, cebp-1, pfs-2, nasp-1, nhr-68, rict-1, hrpa-1, ldp-1, swsn-9, fbxa-37, atx-2, ttr-46, fut-2, cyp-33C6, ddx-15, lmp-1,
pbrm-1, pash-1, gst-44, tag-266, cal-5, slc-46A, wago-4, mrpl-49, npp-12, clec-126, rnf-145, pfd-6, ugt-37, asm-2, rps-27, nbet-1, ppgn-1, jun-1, unc-40, aars-2, wrm-1, galt-1, acs-2, spn-4, klc-1,
clec-49, mrps-16, ugt-49, acs-19, ugt-40, xpa-1, gly-2, lpr-5, cox-7C, zig-9, kin-4, srbc-3, pifk-1B, gars-1, suca-1, mrps-31, coa-5, lonp-2, haf-6, haf-7, sym-3, srh-237, cyn-7, trap-2, let-383,
ubr-4, rpac-19, sep-1, lin-35, pcp-1, sop-2, met-1, rde-2, vha-9, uba-5, clec-57, pelo-1, mpc-2, ugt-12, tut-2, hrpf-2, hmp-1, tkt-1, cfim-1, acaa-2, cyp-33C2, ucr-2.1, hlh-30, dpyd-1, mrpl-47,
ddo-2, rps-11, rpl-12, cyp-33C7, rpsa-1, ceh-99, alh-1, plk-1, fbl-1, ugt-2, ceh-100, vps-60, nhr-50, daf-14, kin-3, syd-2, jph-1, lpr-6, hmg-20, fbxa-77, tbb-1, mrpl-34, tbc-13, lsm-1, ftt-2,
imb-3, cept-2, acox-3, let-721, prx-12, lec-10, rgs-6, mdt-6, hil-1, nfyc-1, pept-1, eef-1B.1, epc-1, let-630, prx-14, pdp-1, cyc-1, rpb-3, rpn-1, tbc-18, csn-1, acs-12, mrpl-18, clec-210, ltah-1.2,
natb-1, ddx-17, ttc-37, mcm-7, lec-9, rnr-1, alh-12, unc-37, ubc-18, nhr-146, icd-2, eif-3.H, tag-353, mek-5, npr-23, clec-60, srv-1, simr-1, his-48, rpl-9, spp-8, gap-3, cyc-2.1, tub-2, acs-7,
tag-322, imp-3, clec-218, cdc-14, coq-1, asp-12, mrps-24, ncr-1, irg-7, cyn-3, mcrs-1, apg-1, tctn-1, exo-1, srh-2, alh-5, nbs-1, hrpk-1, clec-140, kle-2, nucb-1, nspa-9, cytb-5.1, ari-1.1, adah-1,
emb-1, dcap-1, his-3, W01C8.5, sas-5, elt-2, tbc-6, pinn-1, snu-66, emc-6, zip-5, zip-10, ani-1, rpl-13, ptr-21, pmp-1, ugt-17, aly-2, sod-4, trak-1, sgn-1, rbm-5, dlhd-1, mrp-2, algn-5,
prx-11, lin-23, sre-48, cpsf-1, acy-3, nol-56, pho-14, ego-1, bet-2, tmbi-4, lron-10, rbm-39, cyp-33A1, rab-18, zfp-3, flp-23, dyn-1, rme-1, cchl-1, lgg-3, taap-1, lec-6, elt-4, cyn-4, btb-16,
lys-8, emb-4, dnc-2, ruvb-2, nhr-104, nhr-273, stip-1, lig-4, nhr-121, nuo-1, dcn-1, tyr-4, rrf-3, pgph-3, smu-2, cel-1, tbc-20, tram-1, lsm-6, srh-76, ccch-3, gei-14, pmk-3, ubc-20, emb-5,
atf-2, cnep-1, pola-1, asp-6, attf-2, seip-1, algn-6, txt-4, emr-1, elb-1, nhr-119, ddp-1, unc-50, cnnm-2, usp-14, bca-2, cdk-5, tag-120, mev-1, hsp-1, pkg-2, ztf-22, cyp-29A2, smgl-2, gba-1,
cct-4, snx-13, mig-22, pas-5, hst-2, tbck-1, fbxa-3, zipt-2.3, cls-3, acl-6, tsfm-1, nubp-1, asah-2, ugt-62, rbf-1, gsy-1, gst-43, dnj-14, zipt-9, lin-28, uev-3, mmcm-1, mvk-1, nhr-183, mtss-1,
nhl-2, spc-1, atm-1, ssb-1, dvc-1, bmy-1, vps-11, tftc-1, myrf-2, dyf-3, tsp-2, dlc-1, pitp-1, nhr-3, rom-5, cox-4, rps-19, ipla-1, pmp-2, hacd-1, zip-2, ppm-2, rps-15A, zwl-1, metl-9,
btbd-10, cor-1, nas-24, ttr-23, chil-23, rps-21, hecd-1, btb-17, aha-1, tag-52, usp-48, ipla-6, tag-65, vps-25, klp-17, vps-37, hex-3, rpl-14, cyp-13A5, emb-8, syp-4, rad-51, sri-5, clec-53, mut-16,
gfl-1, eas-1, atg-13, cyp-14A4, nhr-206, ifd-2, ubql-1, tars-1, cyp-25A4, fem-2, let-391, del-5, pitr-1, pha-2, oaz-1, rab-11.1, mpdu-1, twk-45, mom-1, selt-1.1, aps-1, dolk-1, zip-9, cyn-15, F45E12.5,
rbg-1, lsy-13, ess-2, dnc-3, gpa-1, aps-2, eef-2, oatr-1, snt-2, try-5, cct-5, rom-4, unc-43, gst-9, ndx-7, dog-1, zip-11, hgo-1, nhr-237, bca-1, kin-29, unc-69, mrpl-40, rocf-1, skpt-1,
mcm-2, rbg-3, slrp-1, nhr-109, srr-4, wdr-46, scl-2, ugt-46, rpn-11, ufd-1, fubl-3, slc-25A42, metl-1, lap-2, ttr-45, try-6, zhit-1, gna-1, nmad-1, clec-41, lpd-7, hum-8, rpl-11.2, qars-1, dpy-22,
str-176, lido-7, srj-49, sam-4, spd-2, bra-1, tre-1, fkb-6, ccdc-47, mtm-5, fem-1, zip-4, glr-6, ahsa-1, rft-1, htz-1, dnc-1, thoc-5, ttr-37, lnkn-1, rpl-37A, fil-2, aps-3, vps-28, sec-61.G,
rpl-34, pdi-6, amt-4, dao-4, ceh-93, uvs-1, rpl-7A, ugt-51, dnj-22, pgp-7, acdh-11, nid-1, capg-2, mboa-6, ccr-4, cee-1, hmg-4, agt-2, dpf-3, clec-8, lmtr-5, dlat-1, comt-2, sdc-2, maph-1.1,
cls-2, timm-17B.1, crh-2, hint-3, pcn-1, hpo-9, acp-5, nsun-5, clpp-1, rpl-38, tba-7, vig-1, pcyt-2.1, alg-2, mccc-1, kin-20, rpl-26, gst-5, nrde-2, fbxa-82, patr-1, spe-48, ptr-8, csnk-1, tsn-1,
lin-46, rsp-8, srh-16, eor-2, hpo-11, atl-1, crb-3, uda-1, frm-7, xbx-9, piki-1, unc-23, clec-241, fbxa-128, figl-1, hmg-11, gcy-28, lsm-5, rps-29, plpp-1.2, gbb-1, rnp-6, ech-6, chup-1, rab-1,
spe-39, cyp-33C3, dod-19, san-1, gakh-1, piit-1, hmit-1.3, cyp-33E1, faah-2, chp-1, math-20, nos-3, sel-10, nhx-5, spk-1, nhr-117, ugt-33, vars-1, atic-1, epg-6, col-98, vhp-1, tbx-2, prk-2, tin-44,
skr-19, scav-6, wht-3, mpz-5, rde-8, mbk-1, rpia-1, malt-1, vha-6, rad-8, usp-39, ced-5, sec-15, dscc-1, rsp-7, brc-1, slc-17.5, spat-2, fbxa-59, wht-1, ubc-25, spp-18, lin-13, sptl-1, lipl-5,
smk-1, aat-7, ogt-1, dld-1, rbm-42, smr-1, mxl-3, cpr-4, mnat-1, gcn-2, lin-52, skr-3, sup-35, cul-3, rpl-24, ctf-4, cogc-4, rps-10, cox-5B, gba-2, ify-1, fahd-1, col-117, nhr-232, uggt-1,
slc-30A9, cest-10, mrpl-45, snf-6, ins-35, chat-1, atgl-1, nhr-17, dhs-25, kin-10, rbm-25, cnc-11, gcna-1, ucp-4, ifc-1, ina-1, lpd-6, aqp-9, suox-1, dhc-3, calu-2, marb-1, eel-1, ugt-53, let-23,
ccar-1, gst-33, rft-2, pha-4, cids-2, pcrg-1, srr-10, ash-2, ech-4, math-33, tfg-1, cyp-37A1, nrde-4, pde-12, ssup-72, ints-4, fbxa-60, srp-7, rsp-3, aagr-3, isy-1, ruvb-1, cdc-73, paqr-1, abhd-11.2,
rps-13, maa-1, noca-1, dao-5, pfd-1, oac-14, skih-2, tsp-21, cpn-4, nfx-1, com-1, mrpl-9, acer-1, hpo-29, sid-5, fld-1, sms-2, sec-16A.2, mrps-17, acds-10, SRP54, ekl-5, ift-43, dhs-28, bli-6,
dhs-3, romo-1, fbxa-18, smn-1, lgg-2, rbm-12, nhr-49, cdk-11.2, aakb-2, sax-1, zfp-1, nduf-7, nhr-130, twk-5, vha-17, acox-1.5, gst-42, gst-27, hcp-6, ppm-1.A, bre-4, ptrn-1, apm-1, tag-325, asic-2,
ugt-25, cyld-1, rpl-39, ttm-5, taf-5, pdhb-1, ets-4, sri-39, tos-1, mrs-2, hif-1, mrpl-28, faah-3, dnj-28, ima-2, snpc-1.1, lys-1, cbp-3, catp-5, aat-3, rsl-24D1, col-62, cup-5, npp-16, syx-2,
btb-18, acr-10, metl-17, gpd-3, mcu-1, vpat-1, cpt-2, gst-7, nfm-1, pcf-11, slc-36.2, gst-8, cnc-7, cbp-1, fbxa-157, dod-21, ifo-1, agl-1, sin-3, coh-1, cyp-33C8, pqn-42, fbxa-137, vbh-1, crn-1,
acr-6, rpl-6, lem-4, fkb-7, impt-1, eps-8, rps-23, clec-174, ifc-2, ard-1, pak-2, pcaf-1, aakg-5, panl-3, lin-66, unc-45, ugt-64, ech-9, mrt-2, hst-6, smcl-1, larp-1, phf-14, cyp-37B1, fbxa-61,
ubc-7, rps-25, tin-9.1, nlt-1, nhr-86, rpl-5, chin-1, nmat-2, mdt-18, fpn-1.2, nhr-84, fbxa-90, cpn-3, egl-4, bag-1, hda-10, ugt-5, sre-23, pdr-1, cisd-3.2, tag-343, lact-3, vps-51, nhr-66, ttll-15,
cpr-3, isw-1, unc-14, ttc-4, xbp-1, lin-53, rbr-2, bath-43, sptf-2, bcmo-2, dnj-29, cyb-3, comt-3, uggt-2, unc-108, srx-21, agef-1, chk-1, rpa-2, pqn-41, svh-5, gpap-1, xpo-3, adss-1, nhr-78,
npp-1, idha-1, enpl-1, hcp-2, chil-24, kbp-4, rpl-15, ddb-1, dct-18, hxk-3, lin-22, rpb-12, egl-45, nhr-227, fmo-2, rpl-35A, erfa-3, str-39, fbxa-24, kel-3, cdap-2, chaf-2, rsr-2, kcc-1, hyl-1,
mrps-35, ribo-1, rcor-1, cdc-37, pyk-2, hrg-4, ufd-3, rpl-19, lec-4, nceh-1, vgln-1, rpb-10, ubc-12, amx-3, fbxa-55, lmtr-3, nprt-1, mak-2, mage-1, clec-168, itsn-1, pals-31, ile-1, clh-5, fbxa-164,
nipi-3, atp-1, rpl-36, clic-1, act-1, his-2, taf-6.2, sta-1, tank-1, phf-15, erm-1, cdk-7, lnp-1, nrfl-1, kin-1, ipla-7, hip-1, shpk-1, ragc-1, wve-1, sdc-1, sftb-1, kbp-3, klp-15, fshr-1,
nxf-1, asp-8, dnj-5, nhr-255, ttc-36, fmo-5, cyk-4, nhr-132, mob-2, fbxb-88, acs-21, imp-2, ttr-48, cup-14, ceeh-1, nmt-1, flap-1, saps-1, ugt-28, srd-26, nhr-193, nhr-154, jmjd-4, sacm-1L, gcy-33,
pmk-2, fat-6, hmit-1.1, tbcd-1, rab-3, pyc-1, set-26, timm-23, crn-7, cyp-33E2, npp-7, fkh-7, rpb-5, kap-1, wdr-48, pid-3, daf-2, dpy-10, npp-20, lipl-2, gid-8, hgap-2, ain-1, smg-8, drr-1,
pro-1, phm-2, cyp-34A9, fbxa-50, dhs-14, eif-3.C, rab-14, baf-1, mex-1, sec-61.A, mdt-22, zip-12, trap-4, tps-2, sir-2.1, ergi-3, elp-1, dhs-6, xdh-1, nol-6, rad-54.L2, ubh-3, mtm-9, let-858, ugt-11,
hex-2, mrpl-15, fau-1, egl-9, cest-1.2, cpr-1, fbxa-39, ymel-1, alg-1, mai-2, cdc-48.2, let-607, psf-1, spsb-1, trr-1, hpr-9, kcnl-4, mxl-2, swsn-2.2, ints-11, cogc-2, mig-38, cox-10, pqn-65, micu-1,
fbp-1, aat-6, fbxc-54, rbm-3.1, miro-1, gdh-1, nhr-156, pptr-2, acp-7, nduf-9, arrd-8, pigm-1, chch-3, adsl-1, Y74C10AM.1, sru-48, tba-4, rpl-23A.2, ugtp-1, snfc-5, nhr-56, ippk-1, attf-3, rsp-6, mrps-28,
cct-6, vab-10, spds-1, prx-6, cec-3, nsy-1, rps-16, abhd-3.2, adm-2, sem-5, nhr-57, ras-1, natc-1, rps-3A, gpcp-1, nol-10, sdz-11, mul-1, mab-10, capg-1, bath-36, disl-2, cgt-2, cyn-10, ztf-27,
cyd-1, cbp-2, rbd-1, cdr-2, smd-1, knl-3, nuaf-3, lin-7, ugt-18, mrpl-1, unc-33, mboa-7, pld-1, cebp-2, rplp-1, lec-1, soc-2, ugt-36, pcca-1, dhs-9, pas-7, pan-1, hmg-1.1, comt-4, vnut-1,
jmjd-1.2, rpl-17, poml-2, nifk-1, gbas-1, lbp-9, nrd-1, ifet-1, ikke-1, cts-1, ife-2, mrpl-36, toe-2, cyp-32B1, hlh-13, vpr-1, tatn-1, sucl-1, pgp-2, sri-38, rme-4, cJTB-like, fbxa-176, hlh-11, rfip-1,
rpl-36A, ncl-1, arx-6, ego-2, ech-1.2, pdi-1, kap, adr-1, nkb-3, tba-2, dxbp-1, act-5, tir-1, scd-1, rpl-32, strl-1, nhr-55, col-93, mdt-19, sur-2, ppk-3, egl-44, fbxa-6, oac-54, rpl-27,
sav-1, eat-6, rhi-1, jtr-1, ucr-2.2, slc-17.6, pigb-1, zip-1, thoc-7, clec-104, cdgs-1, sod-1, nhr-291, ints-9, hat-1, sor-3, lid-1, mtm-3, ccm-3, rcq-5, cgt-3, cbl-1, mre-11, cdl-1, lin-15B,
hpo-34, ani-3, riok-2, vha-16, ada-2, egas-1, sftb-2, mec-6, dhs-8, oac-3, hrde-4, gln-3, cox-14, dnj-7, drr-2, aqp-10, dhhc-7, dagl-2, sdhd-1, uba-2, angl-1, fbxc-58, lem-2, cox-5A, dhs-13,
dct-16, prp-8, set-4, fkb-1, dod-22, cyp-13A1, oac-50, fbxa-48, dod-3, mrpl-55, rpl-11.1, nhr-182, thoc-2, vem-1, mrps-7, ekl-4, pdi-3, pmp-5, cyb-1, shc-1, popl-7, vps-2, pfd-5, zipt-11, fbxa-88,
nhr-32, mob-1, acdh-7, sym-4, rpn-3, mig-10, vha-12, dnj-11, rps-18, nhr-107, cyp-33E3, erh-1, srpa-72, act-3, mlc-5, ceh-60, mrg-1, rab-7, chst-1, nhr-80, akap-17A, sqv-3, zipt-7.2, cul-4, ztf-7
